Organism: Xenopus laevis
Source: Alliance of Genome Resources disease annotations
Evidence codes: IEA electronic annotation

Associated genes (2):
- hnrnpdl.L (heterogeneous nuclear ribonucleoprotein D like L homeolog): implicated via orthology, IEA based on HNRNPDL (Hsa)
- hnrnpdl.S (heterogeneous nuclear ribonucleoprotein D like S homeolog): implicated via orthology, IEA based on HNRNPDL (Hsa)

Disease: autosomal dominant limb-girdle muscular dystrophy type 3
An autosomal dominant limb-girdle muscular dystrophy that has material basis in heterozygous mutation in the HNRNPDL gene on chromosome 4q21.
Identifier: DOID:0110306
Synonyms: autosomal dominant limb-girdle muscular dystrophy type 1G; LGMD1G; muscular dystrophy limb-girdle type 1G
Parent terms: is a autosomal dominant limb-girdle muscular dystrophy
